# Pleurisy

Organism: Homo sapiens
Source: Harmonizome dataset DISEASES Text-mining Gene-Disease Association Evidence Scores 2025
Set type: disease
Association: gene-disease associations from automated text-mining of biomedical literature
Measurement: association by text-mining

A pleural disease that is characterized by inflammation of the pleura, the lining of the pleural cavity surrounding the lungs. (Human Disease Ontology, DOID_10247)

Genes (202):
ADA, IL1B, TNF, KNG1, IFNG, CRP, MPO, IL6, MEFV, PTGS2, IL10, ANXA1, CD4, ALB, IL1A, IL4, PTGES, ICAM1, IL2, SELP, ALOX5, IL17A, NFKBIA, CCL2, CXCL8,
IL5, TSC22D3, CCL11, CD8A, TGFB1, PRTN3, TLR4, PTGS1, KLKB1, CALB2, GPT, HMOX1, PLGRKT, TAC1, NOS2, CEACAM5, CSF2, IL13, MSLN, PTGER3, IL18, TNFRSF1A, TLR2, CXCL1, VCAM1,
NFKB1, CXCL10, PTGER4, C3, ITGAM, ZNF740, CCL5, MMP9, NLRP3, FPR2, LTF, TRIM21, PTGES2, SELL, CCL3, KEAP1, STAT3, FASLG, ELANE, AKT1, IFNA1, MCL1, PTGES3, CASP3, ALOX5AP,
CCL4, HP, LTB4R, LOX, CASP1, PDE4A, PPARG, MAPK3, SNRNP70, SSB, PTGDS, IFNB1, ACE2, ACE, F2, TBP, BCL2, PPIL6, CKB, CKMT2, CKMT1B, TLR9, CKM, PXDNL, TNFSF13B,
PTX4, FCGR3B, ACTB, PXDN, EFEMP1, FCGR3A, FN1, GPX2, PLG, NOX4, SELE, CDK7, ENO2, MVK, F3, MYD88, APP, GPX5, GPX7, IL22, JUN, INS, POMC, PTGDR2, CSF3,
GPX6, GPX8, RPS19, MBL2, SAA1, GPX3, MRC1, CD19, CD34, STAT1, SAA2, CD163, CD68, LTA4H, KRT5, FOXP3, GAPDH, CYBB, XDH, NFE2L2, ADA2, ITGB2, PTGER1, HPGDS, CCR2,
PIK3CG, TRPV1, PIK3CD, TLR7, APOH, PPARA, ARG1, CTSG, WT1, STAT6, PIK3CB, HSD11B2, PSTPIP1, MUC1, NOD2, NOS1, PIK3CA, LPIN2, PPARD, IKBKB, IL1RN, CHUK, REL, BLOC1S6, TRPA1,
PECAM1, NPPB, NCF1, FOS, NAPSA, NOS3, ANXA5, SPP1, HRH4, PRF1, IFNA2, POLDIP2, EGFR, CD40LG, CXCL9, CDK9, RELB, TP53, CD274, C5AR1, MMP3, IL1R1, IRF3, CD40, PLA2G2A,
IL33, KRT19
